GOMF_PROCOLLAGEN_PROLINE_DIOXYGENASE_ACTIVITY
Homo sapiens, MSigDB 2026.2.Hs, GO molecular function

procollagen-proline dioxygenase activity

Exact source: GO:0019798

Members (7):
P3H1, P3H2, P3H3, P4HA1, P4HA2, P4HA3, P4HB
